# V4L

Organism: Caenorhabditis elegans
Source: Alliance of Genome Resources curated wild-type expression

Seam hypodermal cell, postembryonic blast cell

Genes expressed here (21):
- nhr-168 (Nuclear Hormone Receptor family): (Nematoda Life Stage, in situ reporter) PMID:11997343
- daf-3 (Smad protein daf-3): (Nematoda Life Stage, in situ reporter) PMID:9334330
- plx-1 (Sema domain-containing protein): (Nematoda Life Stage, in situ reporter) PMID:11959816
- egl-18 (Putative transcription factor egl-18): (Nematoda Life Stage, in situ reporter) PMID:23633508
- vab-1 (Ephrin receptor 1): (Nematoda Life Stage, in situ reporter) PMID:22197242
- cdh-3 (Cadherin-3): (Nematoda Life Stage, in situ reporter) PMID:9012534
- dpy-19 (C-mannosyltransferase dpy-19): (Nematoda Life Stage, in situ reporter) PMID:11023868
- cye-1 (G1/S-specific cyclin-E): (Nematoda Life Stage, immunohistochemistry) PMID:12606285
- pal-1 (Homeobox protein pal-1): (embryo Ce, in situ reporter) PMID:31923384
- lin-22 (Helix-loop-helix protein lin-22): (L2 larva Ce, RNA in situ) PMID:29108019
- cki-1 (Cyclin-dependent kinase inhibitor 1): (Nematoda Life Stage, in situ reporter) PMID:9716524
- nhr-25 (Nuclear hormone receptor family member nhr-25): (Nematoda Life Stage, in situ reporter) PMID:10772806
- ceh-16 (Homeobox protein engrailed-like ceh-16): (Nematoda Life Stage, in situ reporter) PMID:15659483
- peb-1 (FLYWCH-type zinc finger-containing protein peb-1): (Nematoda Life Stage, immunohistochemistry) PMID:15581870
- ceh-20 (Homeobox protein ceh-20): (Nematoda Life Stage, in situ reporter) PMID:15750187
- lin-14 (Protein lin-14): (Nematoda Life Stage, immunohistochemistry) PMID:1916265; (Nematoda Life Stage, immunohistochemistry) PMID:2922060
- rnt-1 (Runt-related transcription factor rnt-1): (Nematoda Life Stage, in situ reporter) PMID:16236764
- scc-1 (Sister chromatid cohesion protein 1): (Nematoda Life Stage, immunohistochemistry) PMID:12808038
- cam-1 (Tyrosine-protein kinase receptor cam-1): (Nematoda Life Stage, in situ reporter) PMID:10476968
- kcnl-2 (Calmodulin-binding domain-containing protein): (Nematoda Life Stage, in situ reporter) PMID:24040423
- hbl-1 (C2H2-type domain-containing protein;Hunchback-like protein): (Nematoda Life Stage, in situ reporter) PMID:9917360

Identifier: WBbt:0004894
Parent terms: is a seam cell; is a V cell
